Organism: Drosophila melanogaster
Source: Gene Ontology annotations
Aspect: biological process
Evidence codes: IEP expression pattern

Genes annotated directly (2):
- Akh (Adipokinetic hormone): involved in, IEP PMID:25882208
- Ilp3 (Insulin-like peptide 3): involved in, IEP PMID:25882208

Further genes annotated to more specific terms (31):
FASN1, HHEX, Glys, ktub, Pfk, DopEcR, Smox, Ac78C, sgll, boss, Pdxk, Galphas, daw, PICK1, Dop1R1, put, bigmax, FASN2, Gr43a, Desat1, meep, Gr5a, ACC, Ilp2, Pepck1,
Actbeta, for, Mondo, PyK, Lst, Pepck2

GO term: response to carbohydrate
Any process that results in a change in state or activity of a cell or an organism (in terms of movement, secretion, enzyme production, gene expression, etc.) as a result of a carbohydrate stimulus.
Identifier: GO:0009743
Synonyms: response to carbohydrate stimulus
Parent terms: is a response to oxygen-containing compound
Child terms with annotated genes: response to monosaccharide (12); response to disaccharide (18); cellular response to carbohydrate stimulus (17)
